Cell type: Radial glial cell, Nerve
Species: Homo sapiens
Database: CellMarker 2.0
Cell Ontology: CL:0000681
Papers: Evolving features of human cortical development and the emerging roles of non-coding RNAs in neural progenitor cell diversity and function. Cellular and molecular life sciences : CMLS 2021 (PMID 34921638)
Tissue: Nerve
Condition: normal

Marker genes (5):
- CUX1 (cut like homeobox 1): review (PMID 34921638)
- nestin: review (PMID 34921638)
- PAX6 (paired box 6): review (PMID 34921638)
- TLE4 (TLE family member 4, transcriptional corepressor): review (PMID 34921638)
- vimentin: review (PMID 34921638)
